Organism: Mus musculus
Source: Gene Ontology annotations
Aspect: biological process
Evidence codes: IDA direct assay; IEA electronic annotation; IGI genetic interaction; IMP mutant phenotype; ISO sequence orthology

Genes annotated directly (5):
- Fzd6 (frizzled class receptor 6): acts upstream of or within, IGI with Fzd3 (occurs in embryo) PMID:19842188 | involved in, IEA
- Wnt3a (WNT family member 3A): involved in, IDA (part of neurogenesis) PMID:14557550
- Wnt1 (WNT family member 1): involved in, IDA (part of neurogenesis) PMID:14557550; IDA (part of brain development) PMID:15121182
- Wnt2 (WNT family member 2): involved in, IMP PMID:20018874; IEA; ISO
- Fzd3 (frizzled class receptor 3): acts upstream of or within, IGI with Fzd6 (occurs in embryo) PMID:19842188 | involved in, IEA

GO term: cell proliferation in midbrain
The multiplication or reproduction of cells, resulting in the expansion of a cell population in the midbrain.
Identifier: GO:0033278
Synonyms: cell proliferation in mesencephalon
Parent terms: is a neural precursor cell proliferation; part of midbrain development
